Organism: Homo sapiens
Source: miEAA, miRTarBase mature

microRNAs (13):
- hsa-miR-1236-3p
- hsa-miR-1252-5p
- hsa-miR-2276-5p
- hsa-miR-3148
- hsa-miR-3662
- hsa-miR-4274
- hsa-miR-4311
- hsa-miR-642a-5p
- hsa-miR-651-3p
- hsa-miR-6515-3p
- hsa-miR-6770-5p
- hsa-miR-6892-3p
- hsa-miR-7111-3p

microRNA set: ARL11
